Curated Gene Ontology annotations of one organism
Evidence codes: IPI physical interaction

protein binding (molecular function, GO:0005515)
- AC2 (Transcriptional activator protein): enables, IPI with UniProtKB:P03562 PMID:26344546; enables, IPI with UniProtKB:Q8GZB6 PMID:26344546

Organism: Cabbage leaf curl Jamaica virus
